Organism: Homo sapiens
Source: GenCC gene-disease validity submissions

Genes (1):
- ANXA11 (annexin A11): moderate (autosomal dominant, Ambry Genetics); definitive (autosomal dominant, ClinGen) PMID:28469040 PMID:29650794; strong (autosomal dominant, Genomics England PanelApp); strong (autosomal dominant, Labcorp Genetics (formerly Invitae)) PMID:28469040 PMID:29650794

Disease: amyotrophic lateral sclerosis type 23
Identifier: MONDO:0027694
